vesicle fusion (GO:0006906)
Caenorhabditis elegans, WormEnrichr library Coexpression Predicted GO Biological Process 2018

Set type: genes predicted for the term from their co-expression with genes already linked to it

Genes (200):
flp-18, unc-25, odr-10, ins-18, rga-6, dat-1, clip-1, lgc-58, unc-103, C09G1.4, flp-9, rgs-1, twk-7, ser-2, madd-4, klu-2, glc-3, gpa-3, nhr-277, snn-1, ptl-1, gnrr-4, unc-43, acr-19, twk-17,
nlp-1, sol-1, amt-3, mod-5, kvs-1, rab-37, nlp-7, sod-4, unc-2, F21D12.3, unc-119, cka-2, egl-47, npr-17, qui-1, dop-2, ric-4, avr-14, aex-6, ins-17, pde-1, cpna-5, rimb-1, tyra-2, daf-38,
dop-6, tbc-16, trp-1, flp-21, unc-41, snt-3, mgl-3, syd-1, flp-16, gpc-1, daf-37, ser-7, sta-1, twk-23, aat-5, rcan-1, dop-3, rab-3, flp-7, npr-4, K03A1.4, pmk-2, sad-1, flp-22, glr-3,
lgc-57, ckk-1, flp-11, cpx-1, C01C4.3, stg-1, unc-58, trk-1, gar-2, cal-2, npr-1, ccb-1, lgc-39, cat-1, ceh-24, odr-2, unc-17, lite-1, gpa-7, marc-5, cdka-1, npr-27, irk-1, cab-1, unc-108,
dop-5, F23C8.13, lgc-30, gpa-2, nlp-14, lgc-41, npr-16, trp-2, snt-1, gpa-14, unc-7, kcnl-2, mec-2, mod-1, unc-9, eat-4, K09E9.4, lgc-55, E02A10.3, twk-29, sbt-1, gar-1, dop-1, ubc-17, amt-2,
irk-3, F54C9.7, egl-3, egl-21, npr-18, F43C9.2, cwp-5, twk-48, pdfr-1, mps-1, rgs-3, cho-1, unc-10, ins-1, egl-36, sulp-1, unc-47, snt-4, sro-1, acc-4, tom-1, unc-80, acy-2, glc-4, lgc-46,
unc-77, ncx-4, flp-20, sng-1, ags-3, cal-4, ckr-2, gbb-2, rbf-1, gcy-15, jnk-1, snt-7, lgg-2, gar-3, lgc-56, tag-180, capa-1, odr-3, twk-30, nca-2, ser-4, klu-1, abts-3, unc-18, twk-43,
ceh-17, cha-1, lgc-38, glr-5, cdkl-1, F10E7.9, M03C11.1, flp-1, gpcp-1, cmk-1, B0024.3, cal-8, tbc-8, nhr-6, F55C10.5, tyra-3, npr-3, casy-1, gbb-1, lron-14, ubc-21, cpna-4, ida-1, pde-3, lgc-10
